# constitutive heterochromatin formation

Organism: Nakaseomyces glabratus CBS 138
Source: Gene Ontology annotations
Aspect: biological process
Evidence codes: IEA electronic annotation

The compaction of chromatin into heterochromatin, a conformation that is refractory to transcription and in that involves the methylation of histone H3K9. Constitutive heterochromatin cannot be converted back to euchromatin, the transcriptionally-active conformation.

Genes annotated directly (2):
- CAGL0L11352g: acts upstream of or within, IEA
- CAGL0C03047g: acts upstream of or within, IEA

Further genes annotated to more specific terms (12):
- ABF1 (DNA-binding protein ABF1)
- CAGL0D05786g
- CAGL0F05621g
- HDA1 (histone deacetylase HDA1)
- HST2 (histone deacetylase HST2)
- RIF1 (DNA-binding protein RIF1)
- SIN3 (transcriptional regulator SIN3)
- SIR2 (SIR2)
- SIR3 (chromatin-silencing protein SIR3)
- SIR4 (chromatin-silencing protein SIR4)
- YKU70 (ATP-dependent DNA helicase YKU70)
- YKU80 (ATP-dependent DNA helicase YKU80)

Identifier: GO:0140719
Synonyms: constitutive heterochromatin assembly
Parent terms: is a heterochromatin formation
Child terms with annotated genes: silent mating-type cassette heterochromatin formation (1); pericentric heterochromatin formation (4); subtelomeric heterochromatin formation (7)
